Organism: Homo sapiens
Source: miEAA, NPInter mature

microRNAs (17):
hsa-miR-1226-3p hsa-miR-1236-3p hsa-miR-1287-5p hsa-miR-1323 hsa-miR-147a hsa-miR-147b-3p hsa-miR-154-3p hsa-miR-21-3p hsa-miR-3127-5p hsa-miR-330-3p hsa-miR-331-3p hsa-miR-424-3p hsa-miR-4316 hsa-miR-655-3p hsa-miR-718 hsa-miR-875-3p hsa-miR-940

microRNA set: MRPS26
